GO term: regulation of cholesterol efflux
Species: Bos taurus
Database: Gene Ontology annotations
Description: Any process that modulates the frequency, rate or extent of cholesterol efflux. Cholesterol efflux is the directed movement of cholesterol, cholest-5-en-3-beta-ol, out of a cell or organelle.
Identifier: GO:0010874
Parent terms: is a regulation of cholesterol transport
Regulates: regulates cholesterol efflux
Child terms with annotated genes: positive regulation of cholesterol efflux (11); negative regulation of cholesterol efflux (2)
Aspect: biological process
Evidence codes: IBA biological aspect of ancestor; IEA electronic annotation; ISS sequence or structural similarity

Genes annotated directly (5):
- ABCA5 (ATP binding cassette subfamily A member 5): involved in, IEA
- LAMTOR1 (late endosomal/lysosomal adaptor, MAPK and MTOR activator 1): involved in, ISS
- NAXE (NAD(P)HX epimerase): involved in, ISS
- TTC39B (tetratricopeptide repeat domain 39B): involved in, IEA
- TTC39D (tetratricopeptide repeat domain 39D): involved in, IBA

Further genes annotated to more specific terms (13):
ABCA12 ABCA3 ADIPOQ APOA1 APOE EEPD1 GPS2 MAPK3 NR1H2 NR1H3 PTCH1 SHH SIRT1
